MP_INCREASED_URINE_CALCIUM_LEVEL
Mus musculus, MSigDB 2026.2.Mm, Mammalian Phenotype Ontology

abnormally large amounts of calcium in the urine

Exact source: MP:0005441

Members (22):
Akr1b1, Cav1, Clcn5, Cldn16, Cldn2, Cldn4, Cyp24a1, Gcm2, Gprc6a, Kctd1, Mmut, Mtnr1a, Slc12a1, Slc26a1, Slc34a1, Slc34a2, Slc34a3, Slc4a1, Slc4a4, Trpv5, Umod, Vdr
